Transcription factor: ESR1 (estrogen receptor 1)
Species: Homo sapiens
Database: ChEA3 tissue library, upper GI
Content: genes co-expressed with the factor in samples of this tissue

Co-expressed genes (300):
TRGVB, VN1R7P, CAP2P1, RP11-164H5.1, RAG2, SFTPA1, MAP1LC3BP1, RP11-266L9.3, RP11-147B8.4, BARHL1, RP6-149D17.1, RP11-351O2.2, RP11-506H20.2, RP11-611O2.6, RPL7P39, RP11-955H22.4, RP11-384L8.2, RP11-576C2.1, CTD-2140B24.4, AC074338.5, CA15P1, SFTPB, RP11-793H13.12, CSNK1G2P1, ABL2,
MYBPC3, PLA2G2E, CDC42P1, AMMECR1LP1, GHSR, BNIP3P25, RP11-12A20.13, UBE2U, EIF4A1P11, RP11-323I15.2, SFTPA2, CTD-3199J23.6, KRT18P15, SF3A3P1, AKR7A2P1, OR52H1, RP11-451F14.1, OR10V2P, ARSFP1, RP11-57K17.1, FOXD4L6, PDLIM1P2, RPL31P20, RP3-497J21.1, AC142525.1,
RP11-927P21.6, MTCO1P11, PTP4A1P6, RP3-355L5.3, HMGB3P12, HDC, AC010900.2, PLEKHG7, SNX18P9, RP1-182O16.2, AC104058.1, GPR25, TG, PAICSP2, RP11-757F18.3, AC130360.7, ELOA3P, CCR3, NANOGP7, SETP22, RP11-382D8.3, HMGN1P24, MTRNR2L10, RP11-974F13.5, LOC440461,
RP11-797H7.1, KCNA10, BASP1P1, RP4-814D15.1, MTCO3P2, PRB2, RP1-224A6.8, AZGP1P1, RP11-320P11.1, TMCO2, KLK3, RP11-34H11.3, RPS20P15, SDCBPP1, RP11-438F14.10, CDCA4P4, RRH, SFTPC, MSLNL, PAPPA2, TAS2R39, RP11-1021O19.2, RP11-791G16.5, RP11-174N3.4, COQ10BP2,
HERC2P7, CTD-2521M24.10, HAUS1P3, RP11-927P21.7, HNRNPA3P15, BNIP3P27, OR5P2, SLC22A1, H2AZP1, RP11-472I20.6, LDHAL6FP, CTD-2302E22.5, RAB11FIP1P1, RP5-916O11.3, RP4-714D9.4, DGKD, PPARGC1B, RP11-496H15.2, NANOGP2, ADAD1P2, RP11-111E14.2, RP11-665C16.1, RBM17P4, AC003989.4, YBX1P4,
SNX18P1Y, OR2A3P, RP11-440D17.5, IP6K3, RP11-307E17.9, BTF3P6, COX5BP3, SLC18A1, RP4-614C10.1, RP11-386I14.3, SLFNL1, IGHV5-78, TRPM2, TRAJ18, SMG1P1, ATP6V1G1P4, NAPSA, RP11-631M6.3, RP11-578F21.10, RP11-462H3.2, HMGN1P12, RP11-147K6.2, RP11-17P16.2, PNPLA7, RP11-484D2.3,
RP11-201O14.2, ACACB, AC073150.6, CNN2P1, ATF4P1, ATF4P2, RP11-762B21.5, EIF5AP3, EIF4EBP1P1, YBX1P8, CTC-455F18.3, SETP10, DAZ3, PSMA6P1, SLC2A3P2, OR2A5, NPM1P29, DRD5P2, SCML2P2, RP11-566K19.5, GTF2IP23, AC068491.3, ATP6V1G1P6, RBMY2XP, AC018442.1,
RP11-358D17.1, CDY2A, LMAN1L, CTAGE6, RP11-579D7.8, RP11-293B7.1, ZFYVE26, XXBAC-BPG111L9.8, FAM90A11, LCN6, CYP2D6, NBEAL2, BNIP3P26, POTEJ, RNF213, CTC-527H23.1, CTBP2P8, GS1-124K5.10, SCGB3A1, NDUFB5P2, DUX4L26, MTND5P2, CENPCP1, SLMAP, SMOC2,
RP11-1166P10.8, CCDC134, AC003682.17, IL5, HERC1, PDCD5P2, DOCK11P1, BNIP3P24, KRT8P26, PIK3C2G, HMGN1P36, RP11-122G18.7, CLCP2, CH17-39B16.2, FUNDC2P2, ABCF2P1, VN1R81P, CHMP4BP1, AC009506.2, RP11-481A20.4, RP11-311D14.1, HMGB3P27, RP1-102G20.4, HLA-G, LRIG1,
AK3P5, XXBAC-B476C20.11, HOXB1, PTGES3P1, RP11-184I16.3, CH17-64J14.6, RPSAP16, UBE2V1P7, VPS13D, RP11-459D22.1, NTN3, UBE2D3P2, RP11-29B11.5, PRELID1P3, RP11-325E5.4, SLC13A2, MTND3P2, MTATP6P19, CTAGE12P, MTRNR2L6, EGLN1P1, GGT3P, DENND10P1, GUCY2D, RPL23AP72,
TAS2R31, B4GALNT2, DNHD1, AVPR1B, FMO5, AP000322.53, CH507-396I9.3, CFLAR, AC114812.5, BNIP3P42, POU4F2, HIP1R, RP5-1042K10.12, NUTM2HP, CRYZP1, RPSAP55, RP3-407E4.3, SPATA31F2P, RAF1P1, RP1-317E23.6, TBC1D8, CUL9, RP11-430H12.2, HLA-W, MAPK4,
SZT2, MORF4L1P4, PCDHGA7, RRM2P3, INMT-MINDY4, RP11-1J11.1, RP11-5A19.5, ATP5F1CP1, AP004289.2, TCF3P1, TAF13P2, TTLL11, UNC13B, RP11-697E2.12, SLC7A5P2, GSTA6P, CDC42BPG, EVX2, FBXL21P, SNRPGP18, PKHD1, SETD7, RP1-290F12.3, RP11-642D6.1, RALGAPA2
